Organism: Homo sapiens
Source: TISSUES (Jensen lab), knowledge channel; confidence from 1 to 5
Aspect: BrendaTissueOBO

Genes annotated directly (2):
- KRT18 (keratin 18): confidence 4, UniProtKB-RC
- SCARF2 (scavenger receptor class F member 2): confidence 4, UniProtKB-RC

Term: female pudendum
That portion of the female genitalia comprising the mons pubis, labia majora, labia minora, vestibule of the vagina, bulb of the vestibule, greater and lesser vestibular glands, and vaginal orifice. Commonly used to denote the entire external female genitalia.
Identifier: BTO:0003101
Parent terms: is a external female genital organ
